Organism: Homo sapiens
Source: Enrichr library Achilles fitness
Set type: genes whose shRNA knockdown changes the fitness of a cancer cell line more than in other lines
Resource: http://www.broadinstitute.org/achilles

Fitness increased (161):
ARCN1, ZNF738, OGT, COG2, RAPH1, TMED10, POU5F1B, POLR2A, ATP2A2, RAB10, ZBTB22, CIB3, DNM1L, WNT4, RAC3, KCMF1, ATP13A2, ABCC5, ATP5MC3, ICOS, TAF10, ANGPT2, POLE2, NINJ2, ARGFX,
PLA2R1, STX17, SLC25A3, HNRNPM, TIAM1, PSMC1, NR3C2, FOXP2, ARL9, RGS11, STK32A, TP53, RBMXL1, APPBP2, TAS2R5, RPA3, PRG3, TMX3, PRPF31, ASF1B, RPS11, MAN1A2, EPHA4, HIBCH, EEF1A1,
ELP4, PI4KA, PRSS33, MAN1A1, ENPP5, AP2M1, INSM2, CD200R1, AGTR1, NCBP1, THRAP3, RAB11FIP3, PCCA, EIF2B3, WARS1, TFB2M, PAN3, FXN, EVX1, MMP23A, ZNF423, PSMB2, ZNFX1, PAN2, CELF2,
MAD2L1, PGF, NAA15, SHOX2, ADGRD1, NAPA, CAPZB, LOC440300, AVIL, ZNF84, MAGED4, TRHR, MED16, IL10RB, PVR, DNAJA3, DLX1, THNSL1, PHB2, KLRK1, CCL25, MAGED4B, SNRPD2, SRP19, TRPM2,
PHACTR4, NEK11, ELOC, ITGAL, SOS2, RBM47, TCOF1, NSL1, IMP4, PSMC5, FREM1, MBD6, CHEK2, KLRC4-KLRK1, EIF4A1, DARS1, MXRA5, LIN52, RBMX, CD79A, TRAFD1, PUF60, POU5F1, TMF1, PMPCA,
RPL22, OGG1, GPS1, BCL2L1, SYCP2L, XIAP, TM9SF3, RBM10, FOXM1, PNPLA6, SCN2A, GTF3A, OR52L1, PECAM1, SULT1C4, TIMM50, CABP1, THAP12, PRSS30P, DNTT, NUMB, ZNF436, MMP23B, INHBA, UMODL1,
RPL23AP64, NT5C3A, COPS5, POLE, PDE3A, RNF138, GRIN1, AP5B1, GLIS1, HAUS1, TNPO1

Fitness decreased (159):
PDE6G, NDUFB3, ARHGDIG, HNRNPH3, TYROBP, AFF1, JOSD1, STK17B, ACO1, ZNF227, OR2L13, NRF1, XYLT2, MC4R, BRCC3, DNM1P46, PPFIA1, NCBP2, RASL10B, ATP1B1, GRIA2, MTHFD2, ICAM4, PDIK1L, ZNF20,
ALAS1, SLC5A9, FPGT, GPR65, HCN3, CPA6, TRIM27, CRACR2A, RIT1, TTLL1, DDX52, KRTAP5-2, PRPF38B, RHBDD2, PDE6B, GYS2, NOS2, RSAD1, MXD4, ITGA9, OLFM1, RAB3A, RPS25, ADAMTS1, ZNF624,
ZNF610, UBE3A, ASAH2, ATF6, ZNF625-ZNF20, LRRC74A, KRT3, INMT, TRIM36, TRIM24, CELA1, ZBTB18, SPTAN1, RYR2, BRWD1, RAPGEF4, SLC37A1, HYLS1, IRF2BP2, AOC2, FTH1P3, METRN, INTS12, TNFRSF10D, RAB15,
COG3, HAAO, OSGEP, PPP4R1, DDX41, SYT13, MRGPRD, MLEC, PSIP1, FLT3, CIB4, ECHS1, TGIF2, GSK3B, ADAMTS13, SET, CHRNA4, ERI1, CX3CR1, RNF19B, HTR2B, NES, APBB1, MDM4, GNAI2,
OR1G1, ADAM23, GTPBP3, CDH7, GFOD1, TRPM3, SUB1, PSME1, FMNL1, APOH, CACNA1I, NCLN, SRPRB, ARG2, GPR174, TSC22D4, MUL1, CYP1A2, SLC36A1, MRM2, FKBP9, ZNF79, METTL14, VHLL, CCR7,
CLSTN2, ATP10A, EXOC2, MED1, CHRFAM7A, MYO18A, TCF3, SPINK1, UBE3B, KCNIP4, CARM1, ZNF573, GLS2, TRIM23, CLXN, RHOJ, TRPS1, PAQR3, STAT5B, TOM1, CENPF, RASGRP2, PLXNB1, STAT5A, OR7A5,
ANXA8, RAB6B, CBLL2, EFEMP1, PURA, ANTXR2, TSC22D3, PTPN11, RAB17

Gene set: MV411-haematopoietic and lymphoid tissue
